SERINC5
Homo sapiens, miEAA, miRTarBase mature

microRNAs (9):
hsa-miR-145-5p, hsa-miR-16-5p, hsa-miR-3926, hsa-miR-4484, hsa-miR-4753-5p, hsa-miR-548an, hsa-miR-6768-3p, hsa-miR-6796-3p, hsa-miR-9-5p
